Organism: Homo sapiens
Source: miEAA, miRWalk GO mature

microRNAs (18):
hsa-miR-1-3p hsa-miR-10b-5p hsa-miR-124-3p hsa-miR-128-3p hsa-miR-141-3p hsa-miR-16-5p hsa-miR-17-3p hsa-miR-196a-5p hsa-miR-21-5p hsa-miR-22-3p hsa-miR-23a-3p hsa-miR-331-3p hsa-miR-335-5p hsa-miR-342-3p hsa-miR-484 hsa-miR-519d-3p hsa-miR-92a-3p hsa-miR-93-3p

microRNA set: GO0015908 fatty acid transport
